# B4GALT3

Organism: Homo sapiens
Source: Harmonizome dataset Pathway Commons Protein-Protein Interactions
Set type: interacting protein
Association: protein-protein associations from low-throughput or high-throughput protein-protein interaction data
Measurement: association by data aggregation

UDP-Gal:betaGlcNAc beta 1,4- galactosyltransferase, polypeptide 3. This gene is one of seven beta-1,4-galactosyltransferase (beta4GalT) genes. They encode type II membrane-bound glycoproteins that appear to have exclusive specificity for the donor substrate UDP-galactose; all transfer galactose in a beta1,4 linkage to similar acceptor sugars: GlcNAc, Glc, and Xyl. Each beta4GalT has a distinct function in the biosynthesis of different glycoconjugates and saccharide structures. As type II membrane proteins, they have an N-terminal hydrophobic signal sequence that directs the protein to the Golgi apparatus and which then remains uncleaved to function as a transmembrane anchor. By sequence similarity, the beta4GalTs form four groups: beta4GalT1 and beta4GalT2, beta4GalT3 and beta4GalT4, beta4GalT5 and beta4GalT6, and beta4GalT7. This gene encodes an enzyme that may be mainly involved in the synthesis of the first N-acetyllactosamine unit of poly-N-acetyllactosamine chains. Multiple alternatively spliced transcript variants encoding the same protein have been found for this gene. [provided by RefSeq, Dec 2010] (NCBI Entrez Gene Database, 8703)

Genes (11):
ACAN, ARL15, FBXO6, FMOD, KERA, LUM, OGN, OMD, PRELP, SAT1, SURF2

Link: http://www.ncbi.nlm.nih.gov/gene/8703
